microRNA set: positive regulation of pentose-phosphate shunt (GO:1905857)
Species: Homo sapiens
Database: miEAA, GO Annotations indirect mature

microRNAs (25):
- hsa-let-7c-5p
- hsa-miR-100-5p
- hsa-miR-101-3p
- hsa-miR-125a-5p
- hsa-miR-128-3p
- hsa-miR-144-3p
- hsa-miR-155-5p
- hsa-miR-16-5p
- hsa-miR-181b-5p
- hsa-miR-193a-5p
- hsa-miR-196b-5p
- hsa-miR-199a-3p
- hsa-miR-218-5p
- hsa-miR-224-5p
- hsa-miR-27a-3p
- hsa-miR-27b-3p
- hsa-miR-3188
- hsa-miR-373-3p
- hsa-miR-4326
- hsa-miR-496
- hsa-miR-497-5p
- hsa-miR-520c-3p
- hsa-miR-744-5p
- hsa-miR-99a-5p
- hsa-miR-99b-5p
